spermatogenic failure 96
Xenopus laevis, Alliance of Genome Resources disease annotations

A spermatogenic failure characterized by male infertility due to nonobstructive azoospermia with reduced numbers of spermatocytes and no spermatids seen in testicular tissue, resulting from apparent arrest of spermatogenesis at the zygotene stage, that has material basis in homozygous mutation in the SPATA22 gene on chromosome 17p13.

Identifier: DOID:0070725
Synonyms: SPGF96
Parent terms: is a autosomal recessive disease; is a spermatogenic failure
Evidence codes: IEA electronic annotation

Associated genes (1):
- spata22.L (spermatogenesis associated 22 L homeolog): implicated via orthology, IEA based on SPATA22 (Hsa)
